Atpase-coupled translocases (ATPASETT)
Drosophila melanogaster, FlyBase gene groups

Identifier: FBgg0001577
Parent terms: subgroup of Translocases (TRNL)
Child terms with annotated genes: Atp-binding cassette transporters (ABC-T) (52); Vacuolar atpase v1 domain catalytic subunits (VHA-V1-CAT) (3); P-type atpases (P-ATPASE) (15); Protein-transporting atpases (PTA) (3)

Atp-binding cassette transporters (ABC-T) (52):
Abca3, ABCB7, Abcd1, Abcd3, Atet, bw, Cftr, CG10226, CG10505, CG11069, CG11147, CG11898, CG1494, CG17646, CG1801, CG1824, CG31121, CG31213, CG3156, CG3164, CG31689, CG31792, CG31793, CG32091, CG42816,
CG43672, CG4822, CG5853, CG6052, CG7627, CG7806, CG8908, CG9270, CG9663, CG9664, E23, Eato, Hmt-1, l(2)03659, ldd, Mdr49, Mdr50, Mdr65, MRP, Mrp4, Mrp5, osy, rdog, snu, st,
Sur, w

Vacuolar atpase v1 domain catalytic subunits (VHA-V1-CAT) (3):
Vha68-1, Vha68-2, Vha68-3

P-type atpases (P-ATPASE) (15):
anne, ATP7, ATP8A, ATP8B, Atpalpha, CG31729, CG33298, CG4301, CG6230, CG9981, JYalpha, l(2)k05819, PMCA, SERCA, SPoCk

Protein-transporting atpases (PTA) (3):
- Bcs1 (Bcs1 chaperone)
- Hsc70-5 (Heat shock protein 70 cognate 5)
- Hsc70-3 (Heat shock protein 70 cognate 3)
